Organism: Homo sapiens
Source: ChEA3, Enrichr query co-occurrence library
Content: the 300 genes that most often appear with the factor in gene lists submitted for enrichment analysis

Co-occurring genes (299):
EGR1, ZNF569, ZNF571, ZFP82, ZNF420, BHLHE40, ZNF568, ZNF529, ZNF461, ZNF260, ZNF829, ZNF382, ZNF615, ZNF573, ZNF345, ZNF585B, ZNF470, NCOA3, ZNF567, ZFP30, ZNF813, ZNF606, ZNF583, HOOK1, CADPS2,
ZNF256, ZNF875, ZNF607, TOGARAM1, FZD9, ZNF585A, DDR2, MAP1B, ZNF383, ZNF793, ZNF527, NAPEPLD, CXCL10, ZFP14, ZNF790, ZNF404, KBTBD7, LRIG1, CHD6, ZNF184, NBEA, ZNF134, ZNF528, LCOR, HOOK2,
ZNF43, MELTF, FOS, ZNF566, ZNF136, BCL6, ID2, PIGU, ZNF14, ZNF141, ZNF253, ZNF426, ZNF418, ZDBF2, SERPINB8, ZFP28, ARHGAP42, ZNF83, CPA4, FGFR1, ZNF227, ZFP69B, COLEC11, RORA, PDPK1,
AURKB, ZNF616, ZNF844, LTBP2, KLF12, TMTC2, ZNF415, IFT172, STEAP2, ZFP3, TCF7L2, ZNF350, ZNF850, ZNF605, ZNF91, DCLK1, ZNF300, ZNF610, PCDHB16, IFIT1, ZNF264, ZNF682, OSER1, ZNF432, CTDSP2,
VSIG2, PXDN, VCAN, ZNF329, ZNF614, ABCB1, ZNF155, PTP4A3, ZNF675, ZNF772, XK, JMY, ZNF284, ZNF347, CCN2, LONRF2, SKIL, ZNF493, PRSS23, TTC9, ZNF667, ZNF221, TMEM67, MTUS1, HMGXB4,
ADM, CXCL8, ZNF845, FOSB, CFDP1, HOXC4, SMIM29, PMAIP1, ZNF441, CYP21A2, PIK3R3, RETREG1, ZNF234, CREBRF, ZNF613, SLC7A11, ADD3, ZNF736, ZNF416, ZNF354C, SGK3, FBN1, LPAR1, POLR1G, ZNF107,
PTGFR, ID3, HOXA5, PRDM1, EPAS1, ABAT, MCC, ZNF540, ZNF292, MLF2, ZSCAN18, FEM1C, ZNF649, SPRY2, HDAC9, NRCAM, RSL1D1, ZNF331, ZNF283, ZNF549, ZNF222, ZNF181, CHEK2, SESN3, ZNF711,
DDIT4, AXIN2, ZNF776, ZNF429, GDF15, HHAT, KLF4, HERC5, GNPDA1, RNF141, ZNF419, ZNF836, TNS1, NEURL3, MRTFA, ANK2, NEDD1, ZNF542P, RGS2, TTC28, ZNF678, ZNF287, ZNF320, IFI44L, ZNF417,
POLR1B, NFIA, FRY, ZNF235, ZNF10, ZNF626, ARL4C, FN1, FAT4, SLC2A3, AXL, TET1, ZNF737, TIGD7, NR3C1, TOX2, KIT, ZNF268, ZNF699, SLC39A10, SPRY1, PDE4B, DHRS3, PDE9A, DUSP5,
DNER, TOX, ITPR1, PKN1, DLEC1, ZNF506, ZNF551, ZNF680, SAMD9, IFI6, FAM171B, DDX60, DENND4A, ZNF468, ZNF93, ZNF485, ZNF223, DMXL1, SHANK2, POPDC1, FBXL7, ZNF480, ZNF548, ZNF254, ZNF28,
GABARAPL1, ATRX, TNFAIP3, PDE4D, MEF2C, AKR1C3, ZNF484, ZNF738, ZNF681, KLF7, INSL6, THBS1, DMTF1, FBXO41, NRG1, ZNF180, PGAP1, PRKCSH, TXNIP, ZIK1, ZFP36, TMEM47, SYNE1, HIC1, FADS1,
VARS1, ZKSCAN8, ZNF791, ZNF773, SLC47A1, GADD45B, BPTF, SLFN5, ZNF75A, ZNF431, AHNAK2, FMO4, RIGI, DNAJC2, SAMD9L, CAB39L, CELSR1, SATB1, ENPP5, ZNF546, ZNF718, ZNF701, ZNF85, ZNF285

Transcription factor: ZNF570 (zinc finger protein 570)
